Organism: Homo sapiens
Source: LncTarD

Positively regulated targets (4):
- CDK6 (cyclin dependent kinase 6): Hepatocellular carcinoma, ceRNA(miR-26a-5p), cell proliferation(+); PMID 34730201
- CSDE1 (cold shock domain containing E1): Lung cancer, mRNA stability, cell growth(+);cell migration(+);apoptosis process(-); PMID 32808651
- EPHX1 (epoxide hydrolase 1): Hepatocellular carcinoma, ceRNA(miR-184), cell migration(+);apoptosis process(-);cell growth(+); PMID 31566711
- FUS (FUS DNA/RNA binding protein): Lung cancer, cell growth(+);cell migration(+);apoptosis process(-); PMID 32808651

Negatively regulated targets (1):
- miR-122-5p: Hepatocellular carcinoma, interact with protein, cell proliferation(-);cell invasion(-);cell migration(-); PMID 31272761

Regulator (lncRNA or gene): LINC00205 (long independently transcribed non-coding RNA 205)
